ZNF516 (zinc finger protein 516)
Homo sapiens, ChEA3 tissue library, adipose

Content: genes co-expressed with the factor in samples of this tissue

Co-expressed genes (300):
MYO1E BNC2 KDM5B AHNAK2 ATP8B2 TRIO RLIM BACH1 EPG5 TCP11L1 GCN1 SLC35F5 CLIP2 SLC4A7 TUT7 DHX8 GOLGA3 OTULIN LIG3 GLIS3 DYNC2H1 DNM1P47 TXLNA HDLBP ANKRD28
ZBED6 SH3PXD2B URB1 ENTPD7 CASTOR2 TMPPE YEATS2 SMCR8 IGF1R TATDN2P2 TP53BP1 S1PR2 RNF216 BIRC6 ZBED4 PRKDC MAN2A1 KLHL11 FCF1P5 DYNLT4 ZNF805 EVC2 ZNF8-ERVK3-1 MAP1A NAV2
UBR4 RBM12 AP004290.1 POLR3A ZBTB38 SLC25A39P1 NEK10 PLEC AFF4 GTF3C1 TRPM7 CABIN1 NOTCH2 TEX10 RASSF8 KDM5A CDK13 MYOF LAMA1 CDHR5 NF1 PRKCE WEE1 FNDC3B SLC38A9
REV3L PCDHGA11 UBE2CP1 HYCC1 TCF20 TVP23CP1 IGF2R KIAA0513 DSE MDN1 ADAM17 PCDHGB8P GLG1 USP22 TGIF1 ADAM10 MSH6 BORCS5 FAT4 FBN1 CBX6 CACNA1C ERCC6L2 DST DLG5
UTP25 TASOR2 USP46 ZC3HAV1L RP11-235E17.2 DYNC1H1 ZSCAN23 GTF3C4 SEC31A RBM15 RP11-21M7.2 DNAJC13 HEATR1 RP11-792A8.3 ZNF484 EVC TOR1AIP2 PDGFRA ASAP3 ABL2 RPL4P6 MTCL1 AC004945.1 PCDHGB5 UGDH
SPECC1L MTR PCDHGB4 HHIPL1 PRKCA PCNX4 CD109 ZC3H12C FOXK1 FNDC3A CPLANE1 INSYN2A PCDHGB9P BRD7P4 PSMD10P1 TP53BP2 ZNF526 ZNF81 POLR1A PTPRG LAMC1 IL1RAP UTP20 RALGAPA1P1 ZNF236
RP11-648L3.1 TNKS TMEM92 RIMBP3 PLXNA1 KATNIP TMEM39A AK3P5 NF2 MYO9B FABP2 B3GALNT2 POGK PSD3 EXOC8 HERC2 HUWE1 DOCK7 SPTY2D1 TAS2R19 NUFIP2 POLR3D DIP2B KIAA0825 SLC38A2
LPAR1 RP11-631M21.7 PLK3 NFASC FBXW8 EID3 POFUT3 CTDP1 ZNF460 PAPPA RP11-568G11.4 AC073052.1 BEND6 SGMS2 TRAM2 CSTPP1 CHML B3GNT4 RP11-506H20.2 CSMD2 POFUT4 TENM3 VCAN ZNF699 MMP14
CLEC16A ATM SIPA1L3 RPS11P5 TAS2R31 SHMT1P1 DCDC2B CLTC DSEL TBC1D19 PAMR1 ABL1 COL6A3 TCAF1P1 PRDM5 FAM20A RP11-5N19.3 SLC22A15 USP9X ZNF286A TNFRSF19 IER5L SETX ATRN RNF213
TRRAP HECTD1 ITPRIP ATXN1 MMP2 AC010240.2 AL109923.1 BCAT1 UGGT2 SHC3 MARK2P8 DPRXP1 SH3RF1 PI4KA ANGPTL3 PTK7 DPY19L3 DPP4 SLC2A10 SLC9A7 EDEM1 COPA PTPN14 NSFP1 RXFP4
SHISAL1 ABHD2 DNAJC16 SPG11 BTBD18 RELL1 USP35 SACS OSBPL10 WDFY3 ZNF496 USP32 ZDBF2 EIF2AK4 RPL7AP65 MIB1 NFATC4 CEP295NL ZFYVE26 ATG12P2 KIRREL1 RP13-39P12.2 GNL3L PANX1 PCDHGA8
OSBPL3 PPP2R3A CFL1P3 H1-4 RAD51B MTAP ARFGEF1 FRMD6 GGN ANKRD17 MUSK CTC-287O8.1 SH3BP4 THBS2 GBF1 LAMA2 PAQR3 CDK14 KCNJ14 RUNX2 RIMKLBP2 IFT140 HOMER1 RP11-271C24.3 HMGXB3
